PPM1A (Homo sapiens): relations recorded in curated interaction databases

PPM1A interacts with AATK (IntAct/BioGRID) [PMID 28065597]; ACTR5 (IntAct/BioGRID) [PMID 26496610]; ADAMTS12 (IntAct/BioGRID) [PMID 26186194, 28514442, 33961781]; AKT1 (IntAct/BioGRID/HPRD) [PMID 15016818, 25241761]; ALDH3B1 (IntAct/BioGRID) [PMID 28514442, 33961781]; ALK (IntAct/BioGRID) [PMID 28065597]; ARHGEF18 (BioGRID) [PMID 35831314]; ARRB1 (IntAct/BioGRID) [PMID 17620599]; ARRB2 (IntAct/BioGRID) [PMID 17620599]; ASB2 (BioGRID) [PMID 24337577]; AXIN1 (IntAct) [PMID 10644691]; BCKDK (IntAct/BioGRID) [PMID 27880917]; BICD1 (BioGRID) [PMID 28718761]; CABP2 (BioGRID) [PMID 33961781]; CACNA1A (HPRD) [PMID 15728831]; CACNA1B (HPRD) [PMID 15728831]; CACNA1C (HPRD) [PMID 15728831]; CAV2 (IntAct/BioGRID) [PMID 31980649]; CCL22 (IntAct/BioGRID) [PMID 28514442]; CDC42BPA (BioGRID) [PMID 18586681]; CDC42BPB (BioGRID) [PMID 18586681]; CDK9 (IntAct) [PMID 18829461]; CER1 (IntAct/BioGRID) [PMID 26186194, 28514442, 33961781]; CERKL (IntAct/BioGRID) [PMID 28514442, 33961781]; CHEK1 (BioGRID) [PMID 26344197].
PPM1A interacts with CHST10 (IntAct/BioGRID) [PMID 26186194, 28514442]; COQ2 (IntAct/BioGRID) [PMID 29128334]; CPSF7 (BioGRID) [PMID 35831314]; CTNNB1 (BIND/IntAct/HPRD) [PMID 10644691]; CYLD (BioGRID) [PMID 27591049]; DCP1B (IntAct/BioGRID) [PMID 25036637]; DUSP12 (BioGRID) [PMID 27432908]; DUSP22 (BioGRID) [PMID 27432908]; DVL1 (HPRD) [PMID 10644691]; DVL2 (BIND/HPRD) [PMID 10644691]; DVL3 (IntAct/HPRD) [PMID 10644691]; DYNC1I1 (BioGRID) [PMID 28718761]; EEF2 (HPRD) [PMID 8386634]; EGFR (IntAct/BioGRID) [PMID 28065597]; EHBP1L1 (BioGRID) [PMID 35831314]; EPB41L5 (BioGRID) [PMID 33961781]; EPHA2 (IntAct) [PMID 28065597]; ERBB2 (IntAct/BioGRID) [PMID 28065597]; ERBB3 (IntAct/BioGRID) [PMID 28065597]; ERBB4 (IntAct/BioGRID) [PMID 28065597]; FANCI (IntAct/BioGRID) [PMID 27880917]; FBXL14 (IntAct/BioGRID) [PMID 28514442, 33961781]; FBXW11 (BioGRID) [PMID 25900982]; FGFR2 (IntAct/BioGRID) [PMID 21988832]; FOXO3 (BioGRID) [PMID 35831314].
PPM1A interacts with GATD1 (IntAct/BioGRID) [PMID 28514442, 33961781]; GCN1 (IntAct/BioGRID) [PMID 27880917]; GDF3 (IntAct/BioGRID) [PMID 26186194, 28514442, 33961781]; GJA1 (BioGRID) [PMID 35391932]; GPRC6A (BioGRID) [PMID 26496610]; GRM3 (BioGRID/HPRD) [PMID 14663150]; GRWD1 (BioGRID) [PMID 29991511]; HAO2 (IntAct/BioGRID) [PMID 28514442, 33961781]; HIP1R (IntAct/BioGRID) [PMID 28514442, 33961781]; HNRNPD (IntAct/BioGRID) [PMID 26496610]; HSD17B4 (IntAct/BioGRID) [PMID 27880917]; HSDL2 (IntAct/BioGRID) [PMID 27880917]; HSFY1 (IntAct/BioGRID) [PMID 25036637]; HSFY2 (IntAct/BioGRID) [PMID 25036637]; HSPA4 (BioGRID) [PMID 35831314]; HSPB1 (IntAct/BioGRID) [PMID 21988832, 25277244]; IGF1R (IntAct/BioGRID) [PMID 28065597]; IL20 (BioGRID) [PMID 33961781]; IL25 (BioGRID) [PMID 33961781]; INPPL1 (IntAct/BioGRID) [PMID 26186194, 28514442, 33961781]; INSL6 (IntAct/BioGRID) [PMID 28514442, 33961781]; INSR (BioGRID) [PMID 28065597]; INTS14 (BioGRID) [PMID 26186194]; IWS1 (IntAct/BioGRID) [PMID 27880917]; KDR (IntAct/BioGRID) [PMID 28065597].
PPM1A interacts with LETM1 (IntAct/BioGRID) [PMID 27880917]; LMTK2 (IntAct/BioGRID) [PMID 28065597]; LXN (IntAct/BioGRID) [PMID 17353931]; MAP4K5 (BioGRID) [PMID 26344197]; MAPK1 (IntAct) [PMID 23560844]; MAPK14 (IntAct) [PMID 23560844]; MAPK9 (BioGRID) [PMID 26344197]; MAPT (IntAct) [PMID 26269332, 35063084]; MCM5 (BioGRID) [PMID 35831314]; MID1 (BioGRID) [PMID 35909127]; MOB2 (BioGRID) [PMID 24981860]; MSN (HPRD) [PMID 10480873]; MTERF2 (IntAct/BioGRID) [PMID 28514442, 33961781]; NAA10 (BioGRID) [PMID 26344197]; NEDD1 (IntAct/BioGRID) [PMID 26496610]; NR4A1 (IntAct/BioGRID) [PMID 21988832]; NT5C2 (BioGRID) [PMID 24981860]; NUP43 (BioGRID) [PMID 26912792]; PAGE4 (BioGRID) [PMID 32698014]; PAK1 (BioGRID) [PMID 18586681]; PAK2 (BioGRID) [PMID 18586681]; PAK4 (IntAct/BioGRID) [PMID 27880917]; PDCD11 (IntAct/BioGRID) [PMID 30021884]; PEF1 (BioGRID) [PMID 27716508]; PIGS (IntAct/BioGRID) [PMID 26496610].
PPM1A interacts with PIK3R1 (HPRD) [PMID 15016818]; PKN1 (BioGRID) [PMID 26344197]; PLA2G2D (BioGRID) [PMID 33961781]; PLK3 (BioGRID) [PMID 12548019]; PLOD3 (BioGRID) [PMID 35831314]; PPIH (BioGRID) [PMID 35831314]; PPM1B (IntAct/BioGRID) [PMID 26186194, 28514442, 33961781]; PPP1CA (BioGRID) [PMID 35831314]; PPP1R7 (BioGRID) [PMID 35831314]; PRAMEF5 (BioGRID) [PMID 33961781]; PRKAA1 (BioGRID) [PMID 20801214]; PRKCA (BioGRID) [PMID 18586681]; PRKCB (IntAct) [PMID 18162466]; PRKCD (HPRD) [PMID 11959144]; PRKCI (BioGRID) [PMID 26344197]; PRNP (IntAct/BioGRID) [PMID 29791485]; PRSS22 (IntAct/BioGRID) [PMID 26186194, 28514442, 33961781]; PTK7 (IntAct/BioGRID) [PMID 28065597]; QARS1 (IntAct/BioGRID) [PMID 28514442, 33961781]; RAB40C (BioGRID) [PMID 33961781]; RAD50 (BioGRID) [PMID 35831314]; RANBP3 (IntAct) [PMID 21960005]; RASL11B (BioGRID) [PMID 33961781]; RBM39 (BioGRID) [PMID 28302793]; RBMX (BioGRID) [PMID 35831314].
PPM1A interacts with RNASE13 (IntAct/BioGRID) [PMID 26186194, 28514442, 33961781]; RNF123 (BioGRID) [PMID 29676528]; ROR2 (IntAct/BioGRID) [PMID 28065597]; RPLP0 (IntAct/BioGRID) [PMID 21988832]; RTEL1 (IntAct/BioGRID) [PMID 26186194, 28514442]; SGO1 (IntAct) [PMID 16541025]; SGO2 (IntAct) [PMID 16541025]; SGTA (BioGRID) [PMID 35543156]; SLC25A5 (IntAct/BioGRID) [PMID 27880917]; SLFN11 (IntAct/BioGRID) [PMID 27880917]; SMAD1 (BioGRID) [PMID 22588298]; SMAD2 (IntAct/HPRD) [PMID 16751101]; SMAD3 (IntAct/HPRD) [PMID 16751101]; SMURF1 (BioGRID) [PMID 23184937]; SOAT1 (IntAct/BioGRID) [PMID 29128334]; SOD1 (IntAct/BioGRID) [PMID 29128334]; SPINK14 (BioGRID) [PMID 33961781]; SPTAN1 (IntAct/BioGRID) [PMID 30021884]; TECPR2 (IntAct/BioGRID) [PMID 28514442, 33961781]; TIMP3 (BioGRID) [PMID 33961781]; TMEM31 (BioGRID) [PMID 33961781]; TOR1AIP1 (IntAct/BioGRID) [PMID 26496610]; TRIM47 (BioGRID) [PMID 32502539]; TRIM52 (BioGRID) [PMID 29898761, 31329338]; TRIM67 (BioGRID) [PMID 36215168].
PPM1A interacts with UBE2M (BioGRID) [PMID 28581483]; UBE3D (IntAct/BioGRID) [PMID 28514442, 33961781]; UGGT1 (IntAct/BioGRID) [PMID 27880917]; VDAC1 (IntAct/BioGRID) [PMID 29128334]; WFDC11 (BioGRID) [PMID 33961781]; XRCC5 (IntAct/BioGRID) [PMID 26496610]; YWHAQ (IntAct/BioGRID) [PMID 36931259]; YWHAZ (IntAct/BioGRID) [PMID 36931259]; ZDHHC11 (IntAct/BioGRID) [PMID 28514442, 33961781]; ZRANB1 (BioGRID) [PMID 35944360].